Organism: Saccharomyces cerevisiae S288C
Source: Gene Ontology annotations
Aspect: biological process
Evidence codes: IEA electronic annotation; IMP mutant phenotype

Genes annotated directly (10):
- FYV10 (glucose-induced degradation complex subunit FYV10): involved in, IMP PMID:12686616; IEA
- PIB1 (phosphatidylinositol-3-phosphate-binding ubiquitin-protein ligase): involved in, IMP PMID:31604822
- GID7 (glucose-induced degradation complex subunit GID7): involved in, IMP PMID:12686616
- VID30 (glucose-induced degradation complex subunit VID30): involved in, IMP PMID:12686616; IEA
- VID28 (glucose-induced degradation complex subunit VID28): involved in, IMP PMID:12686616
- RMD5 (ubiquitin-protein ligase RMD5): involved in, IMP PMID:12686616; IEA
- VID24 (glucose-induced degradation complex subunit VID24): involved in, IMP PMID:12686616; IMP PMID:28126757
- UBP14 (ubiquitin-specific protease UBP14): involved in, IMP PMID:12686616
- UBC8 (E2 ubiquitin-conjugating protein UBC8): involved in, IMP PMID:12686616
- GID8 (glucose-induced degradation complex subunit GID8): involved in, IMP PMID:12686616; IEA

GO term: negative regulation of gluconeogenesis
Any process that stops, prevents, or reduces the frequency, rate or extent of gluconeogenesis.
Identifier: GO:0045721
Synonyms: down regulation of gluconeogenesis; down-regulation of gluconeogenesis; downregulation of gluconeogenesis
Parent terms: is a regulation of gluconeogenesis; is a negative regulation of biosynthetic process; is a negative regulation of carbohydrate metabolic process; is a negative regulation of small molecule metabolic process
Regulates: negatively regulates gluconeogenesis
